RIPK2 (Homo sapiens): relations recorded in MSigDB transcription factor motif sets

RIPK2 has its expression controlled by IRF8; STAT1; STAT2.